Organism: Mus musculus
Source: Gene Ontology annotations
Aspect: molecular function
Evidence codes: IBA biological aspect of ancestor; IDA direct assay; IEA electronic annotation; ISO sequence orthology

Genes annotated directly (1):
- Uba7: enables, IDA PMID:15485925; IDA PMID:16139798; IBA; IEA; 1 more

GO term: ISG15 activating enzyme activity
Catalysis of the activation of the small ubiquitin-related modifier ISG15, through the formation of an ATP-dependent high-energy thiolester bond.
Identifier: GO:0019782
Parent terms: is a ubiquitin-like modifier activating enzyme activity
